# Destruxin B

Organism: Homo sapiens
Source: DSigDB
Evidence: PubChem bioassay activity

Targets (8):
- STK33 (serine/threonine kinase 33)
- PLAU (plasminogen activator, urokinase): Potency 3.6898 uM
- PAX8 (paired box 8)
- TDP1 (tyrosyl-DNA phosphodiesterase 1): Potency 3.2643 uM; Potency 4.1095 uM
- NR0B1 (nuclear receptor subfamily 0 group B member 1)
- NFE2L2 (NFE2 like bZIP transcription factor 2): Potency 5.1735 uM
- IDH1 (isocitrate dehydrogenase (NADP(+)) 1): Potency 18.3564 uM
- GMNN (geminin DNA replication inhibitor): Potency 11.5821 uM
